# regulation of urine volume

Organism: Homo sapiens
Source: Harmonizome dataset GO Biological Process Annotations 2025
Set type: biological process
Association: gene-biological process associations from curated gene annotations
Measurement: association by literature curation

Any process that modulates the amount of urine excreted from the body over a unit of time. (Gene Ontology, GO_0035809)

Genes (9):
- ADCY6 (adenylate cyclase 6)
- ADM (adrenomedullin)
- HAS2 (hyaluronan synthase 2)
- HYAL2 (hyaluronidase 2)
- INPP5K (inositol polyphosphate-5-phosphatase K)
- NPPB (natriuretic peptide B)
- NPR1 (natriuretic peptide receptor 1)
- NPRL3 (NPR3 like, GATOR1 complex subunit)
- TRPV5 (transient receptor potential cation channel subfamily V member 5)

Link: http://amigo.geneontology.org/amigo/term/GO:0035809
